Relations of Homo sapiens CORO2A in curated interaction databases, through Pathway Commons

CORO2A interacts with ACTB (IntAct/BioGRID) [PMID 26496610]; ANLN (IntAct/BioGRID) [PMID 26496610, 31586073]; ARMC8 (BioGRID) [PMID 33961781]; ATG16L1 (BioGRID) [PMID 30196744]; AURKA (IntAct/BioGRID) [PMID 24412244]; BAP1 (BioGRID) [PMID 35446349]; BCLAF1 (IntAct/BioGRID) [PMID 28514442, 33961781]; BUB1 (IntAct/BioGRID) [PMID 24412244]; CAPZA2 (IntAct/BioGRID) [PMID 26496610]; CORO1A (BioGRID) [PMID 26186194]; CORO2B (IntAct/BioGRID) [PMID 28514442, 33961781]; CSN2 (IntAct/BioGRID) [PMID 28514442, 33961781]; DAPK1 (IntAct/BioGRID) [PMID 32707033]; DBN1 (IntAct/BioGRID) [PMID 26496610]; DCC (IntAct/BioGRID) [PMID 24412244]; DDX39B (BioGRID) [PMID 35973989]; DLC1 (IntAct/BioGRID) [PMID 24412244]; DZANK1 (BioGRID) [PMID 33961781]; ECT2 (BioGRID) [PMID 31586073]; ERH (BioGRID) [PMID 33961781]; FERD3L (IntAct/BioGRID) [PMID 28514442]; FLNA (IntAct/BioGRID) [PMID 26496610]; FXN (IntAct) [PMID 32814053]; GPS2 (HPRD) [PMID 12628926]; HDAC3 (HPRD) [PMID 12628926].
CORO2A interacts with HDGF (BioGRID) [PMID 35831314]; IQGAP1 (IntAct/BioGRID) [PMID 26496610]; LIMA1 (IntAct/BioGRID) [PMID 26496610]; LITAF (IntAct) [PMID 32814053]; MAEA (BioGRID) [PMID 33961781]; MYH9 (IntAct/BioGRID) [PMID 26496610]; MYO18A (IntAct/BioGRID) [PMID 26496610]; MYO19 (IntAct/BioGRID) [PMID 26496610]; MYO1C (IntAct/BioGRID) [PMID 26496610]; NCOR1 (BioGRID/HPRD) [PMID 12628926, 14527417, 21331046]; NEURL4 (IntAct) [PMID 29426014]; NFE2L2 (IntAct) [PMID 34591642]; NR1H2 (IntAct/DIP/BioGRID) [PMID 21331046]; NRAS (IntAct/BioGRID) [PMID 24412244]; PIK3CA (IntAct) [PMID 34591642]; PRKN (BioGRID) [PMID 35256949]; RANBP10 (BioGRID) [PMID 33961781]; RB1 (IntAct/BioGRID) [PMID 24412244]; RGS3 (IntAct/BioGRID) [PMID 28514442, 33961781]; RMND5A (BioGRID) [PMID 33961781]; RSPH1 (IntAct) [PMID 35914814]; SDHAF2 (IntAct/BioGRID) [PMID 26496610]; SH3BGRL (IntAct/BioGRID) [PMID 31980649]; SIX3 (BioGRID) [PMID 33961781]; SLC16A8 (BioGRID) [PMID 33961781].
CORO2A interacts with SLC5A8 (IntAct/BioGRID) [PMID 28514442, 33961781]; SMAD2 (IntAct/BioGRID) [PMID 24412244]; SMARCB1 (IntAct/BioGRID) [PMID 34591612]; SYNPO (IntAct/BioGRID) [PMID 26496610]; TBL1X (HPRD) [PMID 12628926]; TBL1XR1 (HPRD) [PMID 12628926]; THAP4 (BioGRID) [PMID 26186194, 33961781]; THRAP3 (BioGRID) [PMID 33961781]; TMEM52B (BioGRID) [PMID 26186194]; TRIM67 (BioGRID) [PMID 36215168]; UBE2I (BioGRID) [PMID 24930734]; VIRMA (BioGRID) [PMID 29507755]; VMP1 (IntAct/BioGRID) [PMID 30833792]; WDR26 (BioGRID) [PMID 33961781]; YPEL5 (BioGRID) [PMID 33961781].
CORO2A is in a complex with GPS2 (CORUM) [PMID 12628926, 14527417]; HDAC3 (CORUM) [PMID 12628926, 14527417]; KDM4A (CORUM) [PMID 14527417]; KIF11 (CORUM) [PMID 14527417]; NCOR1 (CORUM) [PMID 12628926, 14527417]; TBL1X (CORUM) [PMID 12628926, 14527417]; TBL1XR1 (CORUM) [PMID 12628926, 14527417]; TRIM33 (CORUM) [PMID 14527417]; ZBTB33 (CORUM) [PMID 14527417].